Organism: Saccharomyces cerevisiae S288C
Source: Saccharomyces Genome Database phenotype annotations

Genes whose perturbation gives this phenotype (5):
- ACO1 (aconitate hydratase ACO1): null, classical genetics PMID:34584120
- FUM1 (fumarase FUM1): null, classical genetics PMID:34584120
- MDH1 (malate dehydrogenase MDH1): null, classical genetics PMID:34584120
- SDH1 (succinate dehydrogenase flavoprotein subunit SDH1): null, classical genetics PMID:34584120
- SDH4 (succinate dehydrogenase membrane anchor subunit SDH4): null, classical genetics PMID:34584120

Phenotype: chemical compound excretion: increased (aconitic acid)
Parent terms: is a chemical compound excretion: increased
